Nkx3-1 (NK3 homeobox 1)
Mus musculus, TFLink, small-scale evidence

Targets (3):
- Ar (androgen receptor): inferred by curator [TRRUST]; PMID 29087512, 16697957
- Actg2 (actin, gamma 2, smooth muscle, enteric): inferred by curator [TRRUST]; PMID 10993896, 29087512
- Acta2 (actin alpha 2, smooth muscle, aorta): inferred by curator [TRRUST]; PMID 29087512, 19797053
